TBA (M26.1)
Homo sapiens, Blood transcription modules (Li and others, 2014)

Genes (22):
GIPC2, CDHR5, CYP3A4, UGT2A3, ARSL, RNF128, CCL14-CCL15 /// CCL15, USH1C, CLRN3, TM4SF5, CYP3A7, LGALS4, VIL1, HNF4G, DDC, HNF4A, A1CF, RNF186, CYP3A5, LRRC19, TINAG, TRIM15
